CD274 messenger RNA (CD274 mRNA)
Therapeutic Target Database, clinical trial target

Gene: CD274
Synonyms: PD-L1; PDCD1 ligand 1; Programmed death ligand 1; hPD-L1; B7 homolog 1; B7-H1; DE   AltName: CD_antigen=CD274
Class: mRNA target
Function: Plays a critical role in induction and maintenance of immune tolerance to self. As a ligand for the inhibitory receptor PDCD1/PD-1, modulates the activation threshold of T-cells and limits T-cell effector response. Through a yet unknown activating receptor, may costimulate T-cell subsets that predominantly produce interleukin-10 (IL10).

Drugs by highest clinical status
Phase 1: RG6084
